Organism: Homo sapiens
Source: Harmonizome dataset NURSA Protein Complexes
Set type: protein complex
Association: protein-protein complex associations by identification of protein in complex recovered using IP-MS
Measurement: protein complex by immuno-precipitation followed by mass spectrometry

Genes (131):
ACACA, ACTB, ACTC1, ANXA1, ANXA2, ASS1, CALML3, CALML5, CARM1, CDC73, CSTA, CTR9, DBT, DCD, DDB1, DDX17, DDX3X, DDX3Y, DDX5, DIAPH3, DLAT, DLST, DNAAF2, DSG1, DSP,
DYNLT5, EEF1A1, EEF1A2, EIF2S1, ENO1, ENO3, EPRS1, FAM161A, FIP1L1, FLG2, FLII, FUS, GAPDH, GCN1, GTF3C1, H2BC10, HNRNPA1, HNRNPA2B1, HNRNPF, HNRNPH2, HNRNPM, HNRNPR, HNRNPU, HNRNPUL1, HSP90AB1,
HSPA1B, HSPA1L, HSPA5, HSPA6, HSPA8, HSPB1, HSPH1, JUP, KDM1A, LEO1, LGALS3, LGALS7, LMNA, LRRFIP1, LYZ, MATR3, MCCC1, MCCC2, MDC1, MTA1, NPM1, NUMA1, OGDH, P4HA1, PAF1,
PARP1, PARP9, PCBP1, PCBP2, PCMTD1, PDHX, PDIA6, PKP1, PRKAR2A, PRKDC, PUF60, PWWP2A, RBBP4, RCN1, RCOR1, RFC1, RIF1, RPL11, RPL19, RPL23A, RPL7, RPLP0, RPLP1, RPS13, RPS27A,
RUVBL1, S100A7, S100A8, S100A9, SERPINB13, SFPQ, SKA1, SKA3, SKIC8, SMARCC1, SPTAN1, SUGP1, SYNE1, TAF15, TASOR, TASOR2, TKT, TOP2A, TPI1, TUBA1B, TUBA3E, TUBB, TUBB4B, TUBB6, U2AF1,
UBE3D, VPS13C, WDR82, WIZ, YBX1, ZMYM2

Gene set: BL4267 (PPP2R3B)
